Factor: ZNF316 (zinc finger protein 316) (part 2 of 3)
Species: Homo sapiens
Database: GTRD 20.06
Method: at least one ChIP-seq meta-cluster of the factor in the promoter, -1000 to +100 bp from the transcription start site

Bound genes, continued:
GTF2A1, GTF2A1-AS1, GTF2F1, GTF2F2, GTF2I, GTF3C1, GTF3C2, GTF3C3, GTPBP1, GTPBP3, GTSF1, GULP1, GUSB, GXYLT2, GYG1, GYPA, GYPB, GYPE, GZF1, H1-10, H1-4, H2AC11, H2AC12, H2AC2P, H2AC6,
H2AC7, H2AX, H2AZ1, H2BC11, H2BC2P, H3-3B, H3P9, H4C4, H4C8, HACE1, HADH, HADHB, HAGH, HAGHL, HAO2, HAO2-IT1, HAPLN1, HARS2, HAUS4, HAX1, HCG25, HDAC11, HDAC11-AS1, HDAC4, HDAC4-AS1,
HDHD3, HDIP1, HEATR6, HEBP2, HECTD1, HECTD4, HECW2, HELB, HEPH, HEPN1, HERC1, HERC2, HERC6, HGD, HGFAC, HGS, HHIP-AS1, HIBADH, HIF1A, HIGD1AP6, HIGD2B, HINT1, HIP1R, HIPK1, HIPK1-AS1,
HIVEP3, HK1, HK3, HLA-DMA, HLA-DPB1, HLA-E, HLF, HLTF, HLX, HM13, HMBS, HMG20A, HMGA1, HMGB1, HMGB1P31, HMGB1P50, HMGB3P10, HMGCL, HMGCR, HMGN5, HMGXB4, HNRNPA1P17, HNRNPA3P17, HNRNPA3P5, HNRNPC,
HNRNPD, HNRNPDL, HNRNPF, HNRNPLL, HNRNPR, HNRNPU, HOMER1, HOMER2, HOOK3, HORMAD2, HORMAD2-AS1, HOXA11-AS, HOXB3, HOXB5, HOXB7, HOXB9, HOXD3, HPD, HPF1, HPRT1, HPSE2, HPX, HRAS, HS1BP3, HS2ST1,
HS6ST2, HSD17B11, HSD17B4, HSDL2, HSP90AB1, HSP90B2P, HSPB3, HTATIP2, HTR3D, HTRA4, HYDIN, IAPP, IBA57, IBA57-DT, IDH3B, IDI1, IDS, IDUA, IFFO1, IFNL3, IFRD1, IFT122, IFT172, IFT46, IFT54,
IFT74, IFT80, IFT81, IFT88, IGF1R, IGF2BP2-AS1, IGF2BP3, IGFALS, IGFBP4, IGFBP6, IGHD3-16, IGHVIII-38-1, IGLV5-37, IGLVI-68, IGSF10, IGSF23, IGSF3, IKBKB, IKBKB-DT, IKBKG, IL10, IL10RB, IL15RA, IL18RAP, IL1B,
IL1R1, IL21R-AS1, IL2RB, IL40, IL4R, IL6, IL7R, ILF3, IMMP1L, IMMT, IMP3, IMPA2, IMPDH1, IMPG1, INF2, ING2, ING2-DT, INHBE, INO80, INO80C, INPP5B, INSC, INSIG1, INSIG2, INTS10,
INTS6L, INTS6L-AS1, INTS7, INTU, IPO8, IPO9-AS1, IQCB1, IQCF1, IQCF2, IQCH-AS1, IQGAP1, IQGAP2, IQSEC1, IREB2, IRF2BP2, IRF5P1, ISCA2, ISCU, ISG20, ISL2, ISLR2, IST1, ISY1, ITFG1, ITFG2,
ITGA3, ITGA6, ITGAL, ITGB3, ITGB3BP, ITGB5, ITK, ITM2C, ITPR1, ITPRIP, IVNS1ABP, IWS1, JADE1, JADE2, JAK2, JAML, JMJD4, JOSD1, JPT1, KALRN, KANK1, KANSL1, KAT2B, KAT7, KATNA1,
KATNB1, KATNBL1, KATNIP, KAZN, KBTBD2, KCNAB1, KCNAB1-AS2, KCND3-IT1, KCNH2, KCNIP2, KCNJ13, KCNK1, KCNK10, KCNMA1-AS2, KCNMB4, KCNN1, KCNN3, KCNQ5-AS1, KCTD10, KCTD14, KCTD19, KCTD3, KCTD6, KDM2A, KDM2B,
KDM4C, KEAP1, KEL, KGD4, KHK, KHNYN, KIAA0319, KIAA0319L, KIAA0408, KIAA0513, KIAA0586, KIAA0930, KIAA1143, KIAA1328, KIDINS220, KIF13B, KIF15, KIF18A, KIF20B, KIF23, KIF23-AS1, KILH, KIR3DL1, KIR3DP1, KIRREL1,
KIRREL3, KIRREL3-AS2, KLC1, KLF2-DT, KLF6, KLHDC3, KLHDC9, KLHL15, KLHL17, KLHL20, KLHL3, KLK13, KLK2, KLRK1-AS1, KMT5A, KMT5B, KMT5C, KNSTRN, KNTC1, KPNB1, KRABD3, KRT10, KRT15, KRT18P65, KRT25,
KRT39, KRT6C, KRT8, KRT8P10, KRTAP12-1, KRTAP2-3, KRTAP2-4, KRTAP22-1, KRTAP4-4, KRTCAP3, KTN1, KY, LAMA3, LAMB2, LAMB3, LAMC3, LAMTOR1, LAMTOR4, LAP3, LAP3P1, LAP3P2, LARP1, LARP4, LARS1, LARS2,
LBR, LCA5, LCA5L, LCN6, LCP1, LCP2, LCT, LDHA, LDHB, LDLRAD3, LDLRAP1, LEKR1, LELP1, LEMD1, LENEP, LENG8, LGALS8, LGALS8-AS1, LGR4-AS1, LHFPL4, LHX4, LIG3, LILRB4, LIMA1, LIMD1,
LIMK1, LIN28B, LIN54, LIN7B, LINC-PINT, LINC00106, LINC00114, LINC00240, LINC00242, LINC00310, LINC00339, LINC00343, LINC00383, LINC00410, LINC00426, LINC00466, LINC00501, LINC00557, LINC00560, LINC00624, LINC00629, LINC00703, LINC00836, LINC00856, LINC00862,
LINC00868, LINC00886, LINC00896, LINC00933, LINC00934, LINC00941, LINC00951, LINC00957, LINC00964, LINC01003, LINC01010, LINC01016, LINC01029, LINC01031, LINC01089, LINC01116, LINC01132, LINC01162, LINC01206, LINC01215, LINC01227, LINC01258, LINC01270, LINC01275, LINC01287,
LINC01300, LINC01339, LINC01353, LINC01398, LINC01409, LINC01465, LINC01484, LINC01485, LINC01511, LINC01520, LINC01555, LINC01558, LINC01562, LINC01569, LINC01585, LINC01623, LINC01695, LINC01700, LINC01703, LINC01816, LINC01825, LINC01888, LINC01907, LINC01910, LINC01914,
LINC01925, LINC01929, LINC01960, LINC02018, LINC02037, LINC02052, LINC02057, LINC02139, LINC02141, LINC02159, LINC02200, LINC02202, LINC02241, LINC02284, LINC02377, LINC02395, LINC02396, LINC02420, LINC02439, LINC02444, LINC02511, LINC02524, LINC02532, LINC02535, LINC02577,
LINC02603, LINC02608, LINC02609, LINC02613, LINC02649, LINC02757, LINC02840, LINC02846, LINC02862, LINC02863, LINC02870, LINC02932, LINC02953, LINC02997, LINC03021, LINC03046, LINC03140, LIPH, LIPI, LIPJ, LIPT1, LLGL2, LLPH, LMAN1, LMBR1,
LMF1, LMF2, LMLN, LMNA, LMNTD1, LMNTD2, LMTK1, LMTK2, LNCATV, LNCTAM34A, LNP1, LNX1, LNX1-AS2, LNX2, LOC100128674, LOC100129344, LOC100129734, LOC100130587, LOC100287498, LOC100288637, LOC100289206, LOC100419046, LOC100419318, LOC100419356, LOC100419513,
LOC100419624, LOC100419641, LOC100420083, LOC100420116, LOC100420122, LOC100420320, LOC100420801, LOC100420839, LOC100422188, LOC100422334, LOC100507053, LOC100533628, LOC101927018, LOC101927572, LOC101927793, LOC101928093, LOC101928628, LOC101928682, LOC101928708, LOC101928782, LOC101928893, LOC101928894, LOC101929372, LOC101929460, LOC101929577,
LOC101929718, LOC102723305, LOC102723544, LOC105370791, LOC105371597, LOC105372040, LOC105372244, LOC105372703, LOC105373314, LOC105373418, LOC105373845, LOC105374171, LOC105374308, LOC105374524, LOC105374989, LOC105375233, LOC105375483, LOC105375743, LOC105377543, LOC105379109, LOC105379230, LOC107984195, LOC107984643, LOC107984948, LOC107985532,
LOC107986777, LOC107986837, LOC112267977, LOC112268475, LOC124900217, LOC124900221, LOC124900275, LOC124900297, LOC124900311, LOC124900322, LOC124900332, LOC124900342, LOC124900393, LOC124900448, LOC124900460, LOC124900464, LOC124900469, LOC124900476, LOC124900516, LOC124900532, LOC124900890, LOC124900916, LOC124901168, LOC124901405, LOC124902108,
LOC124902453, LOC124902629, LOC124902769, LOC124903074, LOC124903372, LOC124903398, LOC124904039, LOC124904154, LOC124904631, LOC124904634, LOC124904917, LOC124904965, LOC124905119, LOC124905134, LOC124905290, LOC124906148, LOC124906348, LOC124907725, LOC124909496, LOC127814295, LOC196469, LOC283683, LOC284788, LOC388248, LOC388282,
LOC613206, LOC646548, LOC728587, LOC791091, LOC93429, LONP1, LONRF1, LOXL2, LOXL3, LPL, LRBA, LRG1, LRIG2, LRIG2-DT, LRP1, LRP1-AS, LRP1B, LRP5, LRP5L, LRP6, LRP8, LRRC17, LRRC27, LRRC28, LRRC32,
LRRC36, LRRC37B, LRRC41, LRRC47, LRRC51, LRRC63, LRRC8B, LRRC8C-DT, LRRC8D, LRRFIP2, LRRIQ1, LRRK2, LRRTM2, LRRTM3, LSM1P2, LSM8, LSR, LTA4H, LTBP3, LTBP4, LTF, LUC7L, LUC7L2, LUCAT1, LUZP1,
LUZP4P1, LXN, LY96, LYN, LYPD5, LYPLA1, LYSMD3, LYSMD4, LYVE1, LZTS2, M6PR, MACF1, MACO1, MAD1L1, MAFF, MAFG, MAGEH1, MAIP1, MAK16, MALSU1, MAMDC2-AS1, MAMDC4, MAML1, MAN1C1, MAN2A2,
MAN2B2, MAN2C1, MANBA, MANEAL, MANF, MAOA, MAP1A, MAP1LC3B2, MAP2K3, MAP2K4, MAP3K13, MAP3K14, MAP3K4, MAP3K5, MAP3K7CL, MAP4, MAP4K1, MAP4K3, MAP4K3-DT, MAP4K5, MAPDA, MAPK10, MAPK13, MAPK6, MAPK8,
MAPK9, MAPK9-DT, MAPKAP1, MAPT, MARCHF2, MARCHF5, MARCHF7, MARF1, MARK3, MARK3P1, MARS2, MARVELD2, MARVELD3, MAS1L, MAST2, MASTL, MATN1-AS1, MATN2, MAU2, MB, MBD1, MBD2, MBD5, MBP, MBTD1,
MBTPS1, MCCC1, MCCC2, MCM2, MCM3, MCMBP, MCOLN3, MCPH1, MCRIP2, MCUB, MDC1, MDFIC, MDGA1, MDM2, ME1, ME2, MEA1, MEAK7, MECOM, MED13, MED14, MED16, MED20, MED21, MED24,
MED28, MED9, MEF2C, MEF2C-AS1, MEF2D, MEGF10, MEGF11, MEIKIN, MEIS1, MEIS2, MEMO1, MEMO1P5, MESD, MESDP1, MEST, METAP1, METAP1D, Metazoa_SRP, METTL13, METTL15, METTL25, METTL3, METTL9, MFSD11, MFSD12,
MFSD2B, MFSD6, MFSD8, MGA, MGAT3, MGST1, MGST3, MIA, MIA2, MIB2, MICAL1, MICAL2, MICU1, MICU3, MIDEAS, MIDN, MIER1, MIIP, MILIP, MIPOL1, MIR100HG, MIR106B, MIR124-2HG, MIR1250, MIR1253,
MIR1256, MIR1296, MIR130A, MIR142HG, MIR151A, MIR1827, MIR1910, MIR200CHG, MIR216B, MIR22HG, MIR25, MIR301B, MIR30C1, MIR3122, MIR3139, MIR3163, MIR3198-1, MIR34AHG, MIR3616, MIR3649, MIR3661, MIR3684, MIR3688-2, MIR377, MIR3910-2,
MIR3913-1, MIR3925, MIR3926-2, MIR3945HG, MIR4252, MIR4263, MIR4271, MIR4435-1, MIR4435-2, MIR4435-2HG, MIR4441, MIR4458HG, MIR4492, MIR4499, MIR4531, MIR4536-1, MIR4650-2, MIR4668, MIR4710, MIR486-2, MIR489, MIR5087, MIR5188, MIR521-2, MIR545,
MIR548D1, MIR548Q, MIR548XHG, MIR552, MIR553, MIR554, MIR5689HG, MIR5700, MIR5706, MIR580, MIR584, MIR608, MIR6512, MIR6782, MIR6799, MIR6814, MIR6821, MIR6879, MIR6882, MIR708, MIR7155, MIR7159, MIR7849, MIR8088, MIR9-3HG,
MIR924HG, MIR93, MIRLET7I, MIS18A-AS1, MITD1, MKLN1, MKNK1, MKNK1-AS1, MKS1, MLANA, MLEC, MLH1, MLH3, MLLT10, MLLT6, MME, MMP13, MMP19, MMP9, MND1, MOB2, MORF4L1, MPHOSPH8, MPHOSPH9, MPND,
MPZ, MPZL1, MR1, MRC2, MRGPRF-AS1, MRGPRX1, MRGPRX2, MRNIP, MRNIP-DT, MRO, MRPL1, MRPL10, MRPL11, MRPL24, MRPL27, MRPL35, MRPL36, MRPL42, MRPL46, MRPL47, MRPL48, MRPL53, MRPS14, MRPS18A, MRPS18B,
MRPS21, MRPS22, MRPS25, MRPS27, MRRF, MRTFA, MSANTD3, MSC, MSI2, MSN, MSRA, MSRB1, MSX1, MT1E, MT2A, MTA3, MTCL2, MTCO1P11, MTCO1P14, MTCO1P15, MTCO1P18, MTCO1P25, MTCO1P28, MTCO1P39, MTCO1P55,
MTCO1P58, MTCO1P7, MTCO1P8, MTCP1, MTCYBP13, MTERF2, MTG2, MTHFD1L, MTHFD2L, MTHFSD, MTIF3, MTMR2, MTMR3, MTMR4, MTND1P24, MTND5P14, MTND5P23, MTND5P27, MTND5P30, MTND5P32, MTND5P33, MTREX, MTRFR, MTRR, MTX1LP,
MUC12-AS1, MYBPHL, MYEOV, MYG1, MYG1-AS1, MYH14, MYH15, MYH3, MYH7B, MYH9, MYL1, MYL12B, MYLK, MYLK2, MYLK3, MYO15B, MYO16, MYO1A, MYO5B, MYO5C, MYO6, MYO7B, MYO9A, MYO9B, MYOCOS,
MYOM2, MYOM3, MYOT, MYPN, MZT1, NAA10, NAA16, NAB2, NADK, NADK2, NADSYN1, NANOS3, NAP1L1, NAP1L2, NAP1L4, NAPA, NARS2, NAT10, NAXE, NBEAL1, NBEAL2, NBEAP2, NBEAP4, NBN, NBR2,
NCAM1, NCAN, NCAPD2, NCAPD3, NCAPG2, NCAPH2, NCBP2, NCBP3, NCKAP1L, NCLN, NCOA2, NCOA3, NCOA7, NCOR1, NCSTN, NDRG4, NDUFA3, NDUFA6-DT, NDUFAF4, NDUFAF5, NDUFB5, NDUFB6, NDUFB9, NDUFS8, NEAT1,
NECAB2, NECAP2, NECTIN2, NEDD1, NEDD4L, NEK11, NEK4, NEK5, NEK6, NEK7, NELFA, NELFE, NETO2, NEURL1, NF1, NFASC, NFATC2, NFATC3, NFE2L1, NFE2L2, NFE2L3, NFE4, NFIA, NFKBIB, NFYC,
NGLY1, NHERF2, NHLRC2, NHSL2, NIBAN1, NICOL1, NID2, NIFK, NINJ1, NINJ2, NIPAL1, NIPSNAP2, NIT2, NKAIN4, NKAPD1, NKAPP1, NKD2, NKIRAS1, NKIRAS2, NKPD1, NKX2-3, NLRC5, NLRP11, NLRP4, NME7,
NME8, NMT2, NNMT, NNT, NOD1, NOL11, NOL3, NOL4L, NOL8, NOP35P1, NORAD, NOS3, NOSIP, NOSTRIN, NOTCH2P1, NOTCH4, NOX5, NPAT, NPHP3, NPHP3-ACAD11, NPHP3-AS1, NPL, NPM1P30, NPPB, NQO1,
NQO1-DT, NR1I2, NR2C1, NR2F2-AS1, NR3C2, NR4A1, NR6A1, NRAL, NRCAM, NRDC, NREP, NRG4, NRN1L, NRSN2, NRSN2-AS1, NSA2, NSD2, NSMAF, NSMCE2, NSUN2, NSUN6, NT5C2, NT5M, NTAN1P2, NUBP1,
NUBPL, NUCB2, NUDC, NUDT5, NUF2, NUFIP2, NUMA1, NUMA1-AS1, NUMBL, NUP155, NUP210, NUP214, NUP42, NUP43, NUP54, NUP98, NUTM2B-AS1, NUTM2F, NVL, NXF1, NXPE1, NXPE3, NYX, OAS2, OASL2P,
OAT, OAZ3, ODAD4, OGDH, OGFOD2, OGT, OLA1, OLAH, OMA1, ONECUT2, OPA1, OPN3, OR10A4, OR10H4, OR10S1, OR10X1, OR11H6, OR1L4, OR1L8, OR2AI1P, OR2B6, OR2F2, OR4D7P, OR4F13P, OR4K17,
OR4K2, OR4X1, OR51A9P, OR52V1P, OR56A5, OR5K3, OR5M6P, OR5T1, OR6C71P, OR7E102P, OR7E14P, OR7E21P, OR7E23P, OR7E38P, OR7E94P, OR8A1, OR8A2P, OR8I1P, ORAI3, ORC3, ORMDL1P1, OS9, OSBP2, OSBPL3, OSBPL8,
OSBPL9, OSCP1, OSGEP, OSGIN1, OTUD6B, OTUD6B-AS1, OTUD7A, OTULIN, OTX1, OVCH2, OXCT1, OXR1, OXSM, P2RY1, P2RY12, P2RY6, P3H3, P4HA1, PAAF1, PABIR3, PABPC4, PACSIN2, PADI4, PAICS, PAIP2B,
PAK1, PANK1, PANK1-AS1, PANX2, PAOX, PAPLN, PAPOLA, PAPSS2, PAQR5, PARD3, PARD3B, PARG, PARN, PARP14, PARP4, PART1, PARVB, PATJ, PATL1, PAX6, PAX9, PAXBP1, PBLD, PBRM1, PBX1,
PBX1-AS1, PC, PCAT19, PCAT7, PCBD2, PCBP1-AS1, PCBP2-OT1, PCBP3, PCDH12, PCDH9, PCDHB16, PCED1B, PCED1B-AS1, PCGF3, PCGF5, PCID2, PCIF1, PCK1, PCLO, PCM1, PCMT1, PCMTD2, PCNP, PCNX4, PCOLCE,
PCOLCE-AS1, PCOLCE2, PCSK6, PCSK7, PCTP, PCYOX1L, PCYT1A, PCYT1B, PDCD10, PDCD6, PDCD6IPP2, PDCL, PDE11A, PDE1C, PDE4A, PDE4D, PDE6D, PDE7A, PDE7B-AS1, PDGFB, PDGFRB, PDHX, PDIA5, PDIA6, PDLIM2,
PDS5B, PDXK, PDZD2, PEAK1, PEDS1, PEDS1-UBE2V1, PELI3, PER1, PER3, PERM1, PES1, PEX6, PFDN5, PFN2, PGAP1, PGAP6, PGBD1, PGCKA1, PGDP1, PGPEP1L, PHB2, PHC3, PHF12, PHF19, PHF20,
PHF21A, PHF3, PHKB, PHKG1, PHLDA2, PHOSPHO2, PHTF2, PHYHD1, PI4K2A, PI4KA, PIAS2, PIAS4, PIEZO1, PIGB, PIGF, PIGH, PIGN, PIGQ, PIGUP1, PIH1D2, PIK3AP1, PIK3C2G, PIK3C3, PIK3CB, PIK3R1,
PILRB, PINX1, PIP4K2A, PIP4P1, PIPOX, PIR, PISD, PITHD1, PITPNM1, PITPNM2, PITX2, PIWIL4, PJVK, PKD1L2, PKD2L2, PKIA-AS1, PKIG, PKM, PLA2G4C, PLA2G4E-AS1, PLA2G6, PLA2R1, PLAA, PLAAT3, PLAG1P1,
PLAGL1, PLAGL2, PLCL2, PLD2, PLD3, PLEC, PLEKHA4, PLEKHB2, PLEKHG1, PLEKHJ1, PLEKHM1, PLEKHM3, PLIN1, PLN, PLOD2, PLOD3, PLPP1, PLPP3, PLPP5, PLPPR2, PLRG1, PLSCR3, PLSCR4, PLSCR5, PLTP,
PLXDC1, PLXNA1, PM20D1, PMFBP1, PMM1, PMS2CL, PNKD, PNLIP, PNPLA1, PNPLA7, POC1B-GALNT4, POC5, POFUT4, POGK, POGLUT3, POGZ, POLB, POLD1, POLDIP3, POLE2, POLI, POLR2I, POLR2J3-UPK3BL2, POLR3E, POM121,
POMGNT1, POMT2, POPDC3, POR, POSTN, POU2F1, POU2F3, POU2F3-AS1, POU5F1P3, POU6F2, PPAN, PPARA, PPARGC1A, PPCDC, PPDPF, PPFIA3, PPFIA4, PPHLN1, PPIAP46, PPIG, PPM1F, PPM1K, PPP1R10, PPP1R12B, PPP1R14D,
PPP1R15A, PPP1R2, PPP1R27, PPP1R3E, PPP1R8, PPP2CA, PPP2CB, PPP2R2A, PPP2R3A, PPP2R3B, PPP2R5B, PPP2R5C, PPP2R5E, PPP4R1, PPP4R4, PPP6R1, PPP6R3, PPT2, PPT2-EGFL8, PPWD1, PRCD, PRDM1, PRDM16, PRDM2, PRDX1,
PRDX4, PRDX6, PRECSIT, PRELID3B, PREPL, PRF1, PRG3, PRH1, PRICKLE2-AS3, PRIMPOL, PRKACB, PRKAG1, PRKAG2, PRKAR1A, PRKAR2A, PRKAR2A-AS1, PRKCH, PRKCZ, PRKD1, PRKD3, PRKD3-DT, PRKRA, PRMT1, PRMT3, PRMT5,
PRMT8, PRNCR1, PROSER2, PROSER3, PROX1-AS1, PRP4K, PRPF18, PRPF19, PRPF38A, PRPF39-DT, PRPF40A, PRPF40B, PRPF8, PRPS2, PRPSAP1, PRR12, PRR14L, PRR3, PRR4, PRR5, PRRC2C, PRRT3, PRSS16, PRSS22, PRSS23,
PRSS3, PRSS55, PRSS8, PRXL2B, PRXL2C, PSAP, PSCA, PSD4, PSKH2, PSMA1, PSMA3, PSMA5, PSMA6, PSMA7, PSMB5, PSMB6, PSMC1, PSMC1P6, PSMC2, PSMC3, PSMC4, PSMC5, PSMD1, PSMD10, PSMD11,
PSMD2, PSMD4, PSMD6, PSMD6-AS2, PSMD7-DT, PSMD8, PSMD9, PSMG1, PSMG2, PSMG3-AS1, PSTPIP1, PSTPIP2, PTBP2, PTCD3, PTDSS2, PTGES3, PTGIR, PTGR3, PTH, PTH1R, PTK2, PTK2B, PTOV1, PTPN18, PTPN22,
PTPN23-DT, PTPN3, PTPN9, PTPRC, PTPRG-AS1, PTPRN, PTPRQ, PTPRS, PTRH1, PUM1, PUM2, PURB, PUSL1, PVALB, PVT1, PXMP4, PXYLP1, PYCR2, PYGL, PYGO1, PYURF, PYY2, QARS1, QRICH1, QSER1,
QTGAL, QTMAN, R3HCC1, R3HDM2, R3HDML-AS1, RAB11FIP4, RAB12, RAB2B, RAB31, RAB3GAP2, RAB40C, RAB4A, RAB5C, RAB5IF, RABEP1, RABEP2, RABEPK, RABGAP1L, RABGAP1L-AS1, RABGGTA, RABGGTB, RABL6, RAC1, RAC3, RACGAP1,
RACK1, RAD21L1, RAD23B, RAD50, RAD51B, RAD51D, RAD52, RAD9A, RAET1E-AS1, RALGAPA1, RALGDS, RALGPS2, RALY, RANBP1, RAP1GAP2, RAPGEF2, RAPGEF3, RARS1, RARS2, RASAL1, RASAL2, RASAL3, RASSF1, RASSF2, RASSF3,
RASSF4, RASSF7, RAVER2, RBAKDN, RBBP4, RBBP7, RBBP8, RBBP8-AS1, RBBP9, RBFA, RBFOX1, RBFOX2, RBIS, RBISP6, RBKS, RBM17, RBM27, RBM27-POU4F3, RBM28, RBM33, RBM38, RBM41, RBM45, RBM6, RBMX2,
RBMXL3, RBSN, RC3H1, RC3H1-DT, RCBTB2, RCC1L, RCCD1, RCL1, RCOR3, RDM1P5, REEP1, REEP3, REL, REL-DT, REPS1, RERE, RESF1, REV3L, REX1BD, RFC2, RFC5, RFESD, RFFL, RFK, RFT1,
RFWD3, RFX2, RFX4, RFX8, RFXAP, RGL2, RGP1, RGS12, RGS20, RGS22, RGS3, RGS5, RHAG, RHBDD1, RHBDD3, RHBDF1, RHCE, RHEB, RHOBTB1, RHOF, RHOG, RHOQ, RHOT1, RILP, RIMS1,
RIMS2, RIOK2, RIPOR3, RMC1, RMDN2, RMDN3, RMND5A, RMND5B, RMP24P1, RMST, RN7SK, RN7SKP109, RN7SKP116, RN7SKP123, RN7SKP179, RN7SKP192, RN7SKP239, RN7SKP244, RN7SKP288, RN7SKP34, RN7SL101P, RN7SL118P, RN7SL125P, RN7SL138P, RN7SL155P,
RN7SL174P, RN7SL237P, RN7SL23P, RN7SL244P, RN7SL282P, RN7SL296P, RN7SL302P, RN7SL304P, RN7SL326P, RN7SL371P, RN7SL37P, RN7SL408P, RN7SL535P, RN7SL541P, RN7SL560P, RN7SL567P, RN7SL622P, RN7SL62P, RN7SL633P, RN7SL649P, RN7SL672P, RN7SL685P, RN7SL727P, RN7SL786P, RN7SL788P,
RN7SL809P, RN7SL97P, RNA5S6, RNA5SP108, RNA5SP122, RNA5SP158, RNA5SP187, RNA5SP202, RNA5SP216, RNA5SP218, RNA5SP22, RNA5SP222, RNA5SP237, RNA5SP247, RNA5SP264, RNA5SP318, RNA5SP342, RNA5SP344, RNA5SP363, RNA5SP432, RNA5SP44, RNA5SP450, RNA5SP528, RNA5SP531, RNA5SP68,
RNA5SP90, RNA5SP92, RNASE1, RNASEH1, RNASEH2B, RNASEL, RNF10, RNF11, RNF115, RNF130, RNF135, RNF139, RNF141, RNF145, RNF175, RNF187, RNF212B, RNF213, RNF40, RNF5, RNF7, RNGTT, RNGTTP1, RNLS, RNU1-1,
RNU1-104P, RNU1-108P, RNU1-132P, RNU1-22P, RNU1-61P, RNU1-62P, RNU1-74P, RNU1-76P, RNU1-80P, RNU11, RNU12, RNU2-10P, RNU2-2, RNU2-30P, RNU2-56P, RNU2-63P, RNU2-6P, RNU2-8P, RNU4-2, RNU4-73P, RNU4ATAC, RNU4ATAC12P, RNU4ATAC13P, RNU5A-1, RNU5A-8P,
RNU5B-1, RNU5B-4P, RNU5E-1, RNU5E-4P, RNU5E-6P, RNU5F-1, RNU6-1, RNU6-1012P, RNU6-1020P, RNU6-1025P, RNU6-1034P, RNU6-1069P, RNU6-1074P, RNU6-1102P, RNU6-1136P, RNU6-1137P, RNU6-1145P, RNU6-1148P, RNU6-1152P, RNU6-1176P, RNU6-1196P, RNU6-1238P, RNU6-1243P, RNU6-1245P, RNU6-1246P,
RNU6-135P, RNU6-137P, RNU6-187P, RNU6-199P, RNU6-2, RNU6-214P, RNU6-218P, RNU6-271P, RNU6-321P, RNU6-323P, RNU6-332P, RNU6-337P, RNU6-340P, RNU6-34P, RNU6-360P, RNU6-370P, RNU6-416P, RNU6-436P, RNU6-444P, RNU6-47P, RNU6-48P, RNU6-500P, RNU6-535P, RNU6-556P, RNU6-613P,
RNU6-635P, RNU6-643P, RNU6-652P, RNU6-667P, RNU6-677P, RNU6-703P, RNU6-707P, RNU6-743P, RNU6-746P, RNU6-765P, RNU6-777P, RNU6-792P, RNU6-796P, RNU6-800P, RNU6-801P, RNU6-81P, RNU6-822P, RNU6-826P, RNU6-859P, RNU6-887P, RNU6-889P, RNU6-9, RNU6-918P, RNU6-950P, RNU6-951P,
RNU6-972P, RNU6-987P, RNU6-992P, RNU6-999P, RNU7-1, RNU7-48P, RNVU1-14, RNVU1-15, RNVU1-18, RNVU1-19, RNVU1-21, RNVU1-22, RNVU1-26, RNVU1-27, RNVU1-28, RNVU1-2A, RNVU1-3, RNVU1-31, RNVU1-34, RNVU1-4, RNVU1-6, RNVU1-7, RNY1, RNY1P15, RNY3P12,
RNY3P16, ROBO3, ROM1, ROPN1, ROPN1L, ROR2, RORA, RP1, RPA3, RPAP1, RPAP3, RPL10, RPL10AP6, RPL10P7, RPL13A, RPL13AP21, RPL13AP26, RPL13AP3, RPL15P16, RPL17P12, RPL17P26, RPL17P44, RPL18, RPL18P10, RPL19P14,
RPL21P68, RPL21P96, RPL22P16, RPL23AP20, RPL23AP56, RPL26, RPL26L1, RPL26L1-AS1, RPL26P4, RPL27P1, RPL29P34, RPL30P13, RPL30P5, RPL31P22, RPL31P51, RPL32P3, RPL36AP37, RPL36P10, RPL36P17, RPL36P7, RPL37P10, RPL3L, RPL41, RPL41P2, RPL5P10,
RPL5P24, RPL5P26, RPL6P16, RPL6P5, RPL7AP37, RPL7AP47, RPL7P17, RPL7P30, RPL9P12, RPL9P28, RPLP0, RPLP1P10, RPRD1A, RPS10, RPS10-NUDT3, RPS14, RPS14P6, RPS15, RPS15AP26, RPS15AP37, RPS17P10, RPS18P10, RPS29P10, RPS2P15, RPS2P3,
RPS3P6, RPS4XP21, RPS4XP5, RPS6, RPS6KA1, RPS6KB1, RPS6KL1, RPS7, RPS8, RPSA, RPSAP11, RPSAP28, RPSAP65, RPUSD3, RRAGC, RRAGC-DT, RREB1, RRM1, RRN3, RRP1B, RSBN1L, RSPO2, RSPRY1, RSRC1, RSRC2,
RSRP1, RTBDN, RTL6, RTL9, RTN2, RTN4, RTN4RL1, RTRAF, RUFY3, RUSC1, RUSC2, RUSF1, RYR1, RYR2, S100A2, S100PBP, S100Z, SACK1E, SACS, SAE1, SAMD13, SAMD4B, SAMM50, SAR1A, SAT2,
SAV1, SAXO5, SCAF11, SCAND1, SCAND3, SCARNA1, SCARNA15, SCARNA16, SCARNA18B, SCARNA21B, SCARNA9, SCGB2B2, SCIN, SCIRT, SCMH1, SCML2, SCN10A, SCN1A, SCN1B, SCN2A, SCN8A, SCN9A, SCO2, SCP2, SCPEP1,
SCRT2, SCYL3, SDC3, SDCBP2, SDF2, SDHAF1, SDHAF3, SDHAP2, SDHB, SDK1, SDS, SEC11C, SEC14L1, SEC14L2, SEC14L4, SEC14L5, SEC24C, SEC31A, SEC61A1, SEC61A2, SEC61G, SECISBP2, SECISBP2L, SELE, SELENOK,
SELENOM, SELENOP, SELENOV, SELL, SEM1, SEMA3B, SEMA4A, SEMA4C, SENP6, SENP7, SEPSECS, SEPTIN11, SEPTIN3, SEPTIN7, SEPTIN7-DT, SEPTIN7P2, SEPTIN7P9, SEPTIN9, SEPTIN9-DT, SERBP1, SERF2, SERGEF, SERINC2, SERPINB6, SERPING1,
SESN1, SET, SETD1A, SETD3, SETD5, SF3A2, SF3B3, SFMBT2, SFRP4, SFT2D1, SFT2D3, SFXN3, SFXN5, SGK1, SGK2, SGMS1, SGSM3, SGTB, SH2D1A, SH2D2A, SH2D6, SH3BP1, SH3BP5, SH3RF2, SH3TC1,
SH3TC2-DT, SH3YL1, SHARPIN, SHBG, SHC1, SHC4, SHCBP1, SHKBP1, SHLD2, SIAE, SIAH1, SIAH2, SIDT1, SIGLEC12, SIGLECL1, SIKE1, SIN3A, SIN3B, SIPA1L1, SIRT2, SIRT3, SIRT7, SKAP2, SKIDA1, SKP1,
SKP2, SLC11A2, SLC12A5, SLC12A5-AS1, SLC12A6, SLC12A8, SLC12A9, SLC13A5, SLC16A10, SLC16A5, SLC16A6, SLC17A1, SLC18A1, SLC18B1, SLC1A4, SLC20A1, SLC20A2, SLC22A15, SLC22A23, SLC24A3-AS1, SLC25A12, SLC25A13, SLC25A16, SLC25A19, SLC25A27,
SLC25A30, SLC25A36, SLC25A42, SLC25A46, SLC25A48, SLC26A1, SLC26A4, SLC26A7, SLC27A1, SLC29A1, SLC2A2, SLC2A8, SLC30A4, SLC30A5, SLC30A8, SLC30A9, SLC34A1, SLC34A3, SLC35A3, SLC35B2, SLC35F3, SLC35F4, SLC35F5, SLC35G2, SLC35H1,
SLC36A2, SLC36A4, SLC37A4, SLC38A10, SLC38A4-AS1, SLC38A6, SLC38A9, SLC39A13, SLC39A8, SLC3A2, SLC41A1, SLC41A2, SLC41A3, SLC43A1, SLC43A2, SLC44A2, SLC45A4, SLC48A1, SLC4A2, SLC4A4, SLC5A12, SLC66A2P1, SLC67A1, SLC67A2, SLC6A12,
SLC6A15, SLC6A6, SLC7A11, SLC7A14, SLC7A6OS, SLC7A7, SLC7A8, SLC8A2, SLC8B1, SLC9A5, SLC9C2, SLCO1B3, SLCO1B3-SLCO1B7, SLCO2B1, SLCO6A1, SLFN12L, SLMAP, SLN, SLTM, SMAD2, SMAP2, SMARCA2, SMARCC1, SMARCD1, SMARCD3,
SMARCE1, SMARCE1P5, SMCO4, SMG1, SMG1P3, SMG1P5, SMG7, SMG7-AS1, SMIM13, SMIM2-AS1, SMIM20, SMIM3, SMKR1, SMNP, SMO, SMOC1, SMOC2, SMOX, SMPD4, SMURF2, SMYD3, SNAP47, SNCA, SNCG, SND1,
SNF8, SNHG12, SNHG15, SNHG20, SNHG28, SNHG33, SNHG4, SNORA11G, SNORA13, SNORA16A, SNORA16B, SNORA17A, SNORA33, SNORA58B, SNORA63C, SNORA70B, SNORA70D, SNORA73B, SNORA74, SNORA9, SNORD100, SNORD105, SNORD11, SNORD113-4, SNORD118,
SNORD12, SNORD12B, SNORD12C, SNORD13, SNORD19B, SNORD19C, SNORD32A, SNORD45A, SNORD45C, SNORD4B, SNORD55, SNORD71, SNORD73A, SNORD84, SNORD96B, SNRPE, SNRPF-DT, SNRPG, SNTA1, SNTG2, SNUPN, SNX1, SNX11, SNX12, SNX2,
SNX24, SNX29P2, SNX2P1, SNX31, SNX5, SOCS5P3, SOD2, SON, SORBS2, SORBS3, SORCS1, SORT1, SOS1, SOX6, SOX8, SP110, SP140L, SP8, SPACA9, SPAG17, SPAG9, SPATA1, SPATA13, SPATA20, SPATA24,
SPATA7, SPATA9, SPATC1, SPATS2, SPDYA, SPDYC, SPG11, SPG21, SPHK2, SPICP3, SPIN1, SPIN2B, SPMIP4, SPON1, SPOPL, SPP1, SPPL2A, SPPL3, SPRTN, SPTA1, SPTAN1, SPTBN2, SPTBN4, SPTY2D1, SQSTM1,
SRBD1, SRD5A3, SRD5A3-AS1, SREBF1, SREBF2, SRGAP1, SRGAP2, SRGAP2-AS1, SRGAP3, SRI, SRP54, SRPK1, SRPK2, SRRM1, SRRM2, SRRM2-AS1, SRRM4, SRRM5, SRRT, SRSF11, SRSF2, SRSF6, SRSF7, SS18L1, SSBP1,
SSH1, SSPOP, SSR1, SSR1P2, SSR3, SSR4P1, SSTR5-AS1, SSUH2, SSX1, SSX2IP, SSX5, ST3GAL4, ST3GAL5, ST6GAL1, ST6GALNAC6, ST7-OT4, ST8SIA6, ST8SIA6-AS1, STAC2, STAG1, STAG2, STAG3, STAG3L4, STAG3L5P, STAM-DT,
STARD10, STARD3, STARD7, STARD9, STAT1, STAT4-AS1, STAT5A, STAT6, STATH, STAU1, STAU2, STIL, STIM1, STK10, STK16, STK3, STK31, STK32B, STK40, STKLD1, STMN1, STON2, STPG1, STRA6, STRBP,
STRIP1, STRN4, STT3A, STX16, STX16-NPEPL1, STX17, STX1A, STX2, STX5, STX7, STXBP1, STYK1, STYX, SUCLA2, SUCLG2, SULF1, SULT1A1, SULT1A2, SULT2B1, SUMO1, SUPT16H, SUPT20H, SUPT3H, SUSD1, SUV39H1,
SUZ12, SV2B, SV2C, SVIL, SVIP, SYCP2, SYMPK, SYNCRIP, SYNCRIPP1, SYNE1, SYNE2, SYNGAP1, SYNPO, SYNRG, SYPL1, SYT17, SYT3, SYTL2, SZRD1, SZT2, TAAR4P, TAAR9, TAB2-AS1, TACC1, TACC2,
TACR2, TAF11, TAF12, TAF15, TAF1B, TAF2, TAF3, TAFA2, TALDO1, TAMALIN, TANC1, TANGO2, TANGO6, TAOK2, TARDBP, TARS1, TAS2R2, TAS2R39, TAT, TATDN1, TBC1D10B, TBC1D12, TBC1D14, TBC1D15, TBC1D20,
TBC1D22A, TBC1D22B, TBC1D2B, TBC1D32, TBC1D4, TBC1D5, TBC1D8, TBCB, TBCD, TBCK, TBK1, TBL1XR1, TBP, TBX4, TBXAS1, TCAF1, TCAIM, TCAP, TCEAL1, TCEANC, TCEANC2, TCF12, TCF4, TCF7, TCIM,
TCN2, TCTN1, TDH, TDO2, TDP2, TDRD3, TDRD9, TEAD1, TECR, TEF, TEFM, TENM4, TENT2, TENT4A, TENT4B, TENT5C, TENT5C-DT, TERF1, TESK1, TET2, TEX10, TEX11, TEX13C, TEX14, TEX15,
TEX19, TEX41, TEX50, TFCP2L1, TFE3, TFEB, TFEC, TFG, TFPI2, TGFB2, TGFBR1, TGFBR3, TGIF1, TGOLN2, THADA, THAP12, THAP2, THAP6, THAP8, THAP9, THAP9-AS1, THRB, THUMPD3-AS1, THY1, THYN1,
TIAL1, TIALD, TIAM2, TICAM1, TIE1, TIGD7, TIMM50, TIMM8B, TINAGL1, TINF2, TIPARP, TIPIN, TJP2, TK2, TKFC, TKT, TLCD3A, TLCD4-RWDD3, TLE3, TLK1, TLK2, TLN2, TLR1, TLR5, TLR6,
TLX1, TM2D2, TM2D3, TM6SF1, TM9SF4, TMBIM1, TMC1, TMC2, TMCC2, TMED1, TMED4, TMEFF2, TMEM106A, TMEM107, TMEM116, TMEM120A, TMEM131L, TMEM135, TMEM138, TMEM140, TMEM144, TMEM14B, TMEM150B, TMEM164, TMEM167A,
TMEM179B, TMEM18, TMEM209, TMEM212, TMEM216, TMEM218, TMEM236, TMEM243, TMEM245, TMEM248, TMEM259, TMEM37, TMEM39B, TMEM40, TMEM41A, TMEM43, TMEM44, TMEM45B, TMEM59, TMEM67, TMEM87A, TMEM87B, TMIGD3, TMLHE, TMOD3,
TMOD4, TMPO, TMPO-AS1, TMPRSS11A, TMPRSS11GP, TMSB4X, TMSB4XP3, TMT1A, TMX3, TNFAIP3, TNFAIP8, TNFRSF10B, TNFRSF10B-AS1, TNFRSF21, TNFRSF8, TNFSF10, TNFSF12, TNFSF12-TNFSF13, TNFSF14, TNNT1, TNPO1, TNPO2, TNRC18, TNRC6C, TNS1,
TNS2, TNS4, TOMM22, TOMM22P6, TOMM40, TOMM5, TOP3A, TOR1AIP1, TOR1AIP2, TOR3A, TOX4, TP53, TP53BP1, TP53RK, TPD52, TPD52L1, TPGS2, TPH2, TPM1, TPM4, TPRA1, TPRG1, TPRXL, TPSG1, TPT1,
TRA2A, TRABD, TRAC, TRAF3IP2-AS1, TRAF4, TRAFD1, TRAJ17, TRAJ4, TRAJ5, TRAK1, TRAM2, TRAM2-AS1, TRAPPC14, TRAPPC2, TRAPPC3L, TRAPPC8, TRAPPC9, TRAV40, TRBV11-2, TRBV23-1, TRBV23OR9-2, TRBV26, TRBV27, TRBV29-1, TRBV29OR9-2,
TRBV5-1, TREML2, TREML4, TREX1, TRGV7, TRHR, TRIM16, TRIM16L, TRIM2, TRIM22, TRIM27, TRIM3, TRIM35, TRIM38, TRIM41, TRIM45, TRIM47, TRIM67, TRIM69, TRIM7, TRIP10, TRIP6, TRMT1, TRMT10B, TRMT112P8,
TRMT2A, TRMT5, TRNAU1AP, TRO, TRPM2, TRPM7, TRPV2, TRUB2, TSC2, TSC22D1, TSC22D2, TSC22D3, TSC22D4, TSGA10, TSPAN13, TSPAN19, TSPAN33, TSR1, TSSC4, TSSK4, TSSK5P, TTC16, TTC17, TTC22, TTC23,
TTC27, TTC29, TTC3, TTC32, TTC39A, TTC7A, TTI2, TTLL1, TTLL4, TTLL5, TTR, TTYH1, TUB-AS1, TUBA1B, TUBA1C, TUBA4A, TUBA4B, TUBAL3, TUBAP10, TUBB, TUBB1, TUBB3, TUBB7P, TUFMP1, TULP4,
TUSC3, TUT4, TUT7, TVP23A, TVP23B, TWF1, TXN, TXNDC15, TXNDC5, TXNIP, TXNL1, TXNL4A, TXNRD1, TYMS, TYRO3, TYRP1, TYW1B, U3, U7, UACA, UBAP2, UBAP2L, UBASH3B, UBC, UBE2A,
UBE2D3, UBE2D4, UBE2E1, UBE2E2, UBE2E2-DT, UBE2E3, UBE2I, UBE2O, UBE2Q2P1, UBE2Q2P12, UBE2Q2P13, UBE2V1, UBE3A, UBE3D, UBE4B, UBIAD1, UBL5P4, UBL7-DT, UBLCP1, UBN2, UBOX5, UBR3, UBR4, UBR7, UBXN6,
UBXN8, UCHL5, UFSP1, UFSP2, UGCG, UGGT1, UGT3A2, UGT8, UIMC1, ULBP1, ULK1, UMAD1, UNC13B, UNC5CL, UNC80, UNK, UNKL, UPF1, UPF3A, UPP1, UQCR11, UQCRH, URB2, UROS, USF1,
USP10, USP15, USP24, USP3, USP31, USP32, USP32P1, USP36, USP44, USP46, USP46-DT, USP47, USP48, USP49, USP50, USP7, USP7-AS1, USP8, UTP11, UTP15, UTP18, UTP4, UTP6, UTRN, UXS1,
VAC14, VAMP1, VANGL1, VASP, VAV3, VCP, VCPIP1, VDAC1, VDAC2, VDR, VEZT, VILL, VIM, VIM-AS1, VIRMA, VIRMA-DT, VMP1, VN1R110P, VN1R32P, VN1R53P, VPS11, VPS13A, VPS13B, VPS26B, VPS33B,
VPS36, VPS53, VPS54, VPS8, VPS9D1-AS1, VRK2, VSIG1, VSIG10L, VSTM5, VTRNA1-1, VTRNA1-2, VTRNA1-3, VWA7, WAPL, WARS2, WARS2-AS1, WASHC4, WASL, WBP11, WBP2NL, WBP4, WDFY1, WDFY2, WDFY3, WDFY3-AS2,
WDR1, WDR11, WDR11-DT, WDR19, WDR27, WDR33, WDR36, WDR41, WDR47, WDR48, WDR59, WDR5B-DT, WDR62, WDR74, WDR77, WDR81, WDR89, WEE2-AS1, WHR1, WHRN, WIPF1, WIPF3, WNK1, WRAP53, WRN,
WRNIP1, WTAP, WWOX, WWP1-AS1, WWP2, WWTR1, XIRP1, XIRP2, XIST, XPA, XPNPEP1, XPO6, XPOTP1, XRCC1, XRCC6, XRRA1, YAF2, YJU2, YJU2B, YKT6, YLPM1, YPEL5, YTHDC1, YTHDC2, YWHAG,
YWHAQ, YWHAZ, YY1AP1, Y_RNA, Z82244.2, Z93241.1, Z97205.1, Z97652.1, Z98749.1, Z99943.1, ZBED5, ZBTB11, ZBTB14, ZBTB16, ZBTB17, ZBTB20, ZBTB32, ZBTB35, ZBTB38, ZBTB48, ZBTB7C, ZC3H6, ZC3H7A, ZCCHC14, ZCCHC24,
ZCCHC7, ZDHHC13, ZDHHC14, ZDHHC2, ZEB2, ZFAND1, ZFAND3, ZFAND5, ZFAND6, ZFAS1, ZFAT, ZFP30, ZFP36, ZFP69B, ZFPM1-AS1, ZFPM2, ZFYVE26, ZFYVE9P1, ZHX2, ZMAT1, ZMAT4, ZMIZ1-AS1, ZMYND10, ZMYND19, ZMYND8,
ZNF133, ZNF143, ZNF165, ZNF19, ZNF200, ZNF204P, ZNF212, ZNF219, ZNF221, ZNF222, ZNF227, ZNF235, ZNF24, ZNF254, ZNF263, ZNF277-AS1, ZNF280B, ZNF285, ZNF296, ZNF3, ZNF304, ZNF311, ZNF316, ZNF326, ZNF335,
ZNF33B, ZNF343, ZNF354A, ZNF354B, ZNF358, ZNF37BP, ZNF383, ZNF394, ZNF397, ZNF398, ZNF407, ZNF408, ZNF410, ZNF415, ZNF429, ZNF432, ZNF436, ZNF436-AS1, ZNF441, ZNF451, ZNF470, ZNF473CR, ZNF48, ZNF490, ZNF500,
ZNF529, ZNF534, ZNF542P, ZNF543, ZNF546, ZNF57, ZNF575, ZNF580, ZNF581, ZNF584, ZNF587B, ZNF589, ZNF592, ZNF608, ZNF613, ZNF615, ZNF638, ZNF639, ZNF641, ZNF668, ZNF675, ZNF684, ZNF688, ZNF689, ZNF699
